Organism: Sus scrofa
Source: Gene Ontology annotations
Aspect: cellular component
Evidence codes: IBA biological aspect of ancestor; IEA electronic annotation; ISS sequence or structural similarity

Genes annotated directly (6):
- BPNT2 (3'(2'), 5'-bisphosphate nucleotidase 2): located in, ISS; IEA
- CD2AP (CD2 associated protein): is active in, IEA
- MYO1B (myosin IB): colocalizes with, IEA
- RAB11A (RAB11A, member RAS oncogene family): located in, ISS; IEA
- ST3GAL1 (ST3 beta-galactoside alpha-2,3-sialyltransferase 1): located in, IEA; ISS
- STING1 (stimulator of interferon response cGAMP interactor 1): is active in, ISS; IEA

Genes annotated directly: located in, IEA (11):
MMP24, CLIP3, STX11, BOK, RAB11FIP3, ATP2C2, FUT9, ATP9A, TMEM165, TRIM3, ATP7B

Genes annotated directly: is active in, IBA | located in, IEA (8):
TMEM79 AFTPH BAIAP3 SCAMP2 ASAP1 CLBA1 CABP7 ARFIP1

Genes annotated directly: is active in, IBA (6):
- SCAMP3 (secretory carrier membrane protein 3)
- SCAMP4 (secretory carrier membrane protein 4)
- SCAMP5 (secretory carrier membrane protein 5)
- SLC66A2 (solute carrier family 66 member 2)
- SLC9A8 (solute carrier family 9 member A8)
- TEPSIN (TEPSIN adaptor related protein complex 4 accessory protein)

Further genes annotated to more specific terms (3):
- PI4KB (phosphatidylinositol 4-kinase beta)
- CERK (ceramide kinase)
- ARF1 (ADP ribosylation factor 1)

GO term: trans-Golgi network membrane
The lipid bilayer surrounding any of the compartments that make up the trans-Golgi network.
Identifier: GO:0032588
Synonyms: trans Golgi network membrane
Parent terms: is a organelle membrane; part of trans-Golgi network
Child terms with annotated genes: cytoplasmic side of trans-Golgi network membrane (3)
